# SLC22A17

Organism: Homo sapiens
Source: miEAA, miRTarBase mature

microRNAs (2):
hsa-miR-3529-3p hsa-miR-5195-5p
